small intestine
Homo sapiens, miEAA, TissueAtlas mature

microRNAs (877):
hsa-miR-642a-3p, hsa-miR-136-3p, hsa-miR-4685-5p, hsa-miR-4787-3p, hsa-miR-595, hsa-miR-202-3p, hsa-miR-516b-5p, hsa-miR-3622a-5p, hsa-miR-4753-5p, hsa-miR-711, hsa-miR-423-3p, hsa-miR-4284, hsa-miR-200a-3p, hsa-miR-1471, hsa-miR-378h, hsa-miR-4442, hsa-miR-6511a-3p, hsa-miR-4519, hsa-miR-155-5p, hsa-miR-218-5p, hsa-miR-371b-5p, hsa-miR-4535, hsa-miR-21-3p, hsa-miR-518a-5p, hsa-miR-490-5p,
hsa-miR-4732-5p, hsa-miR-3158-5p, hsa-miR-4312, hsa-miR-663b, hsa-miR-4267, hsa-miR-378b, hsa-miR-873-3p, hsa-miR-4656, hsa-miR-548d-5p, hsa-miR-199b-5p, hsa-miR-4725-3p, hsa-miR-2277-3p, hsa-miR-640, hsa-miR-6130, hsa-miR-3189-3p, hsa-miR-4298, hsa-miR-103a-3p, hsa-miR-525-5p, hsa-miR-4260, hsa-miR-642b-3p, hsa-miR-154-5p, hsa-miR-204-5p, hsa-miR-200b-5p, hsa-miR-500a-5p, hsa-miR-23b-3p,
hsa-miR-660-3p, hsa-miR-548ai, hsa-miR-4652-3p, hsa-miR-6089, hsa-miR-26a-5p, hsa-miR-4776-5p, hsa-miR-4743-5p, hsa-miR-5703, hsa-miR-4468, hsa-miR-6084, hsa-miR-3925-5p, hsa-miR-4707-3p, hsa-miR-4487, hsa-miR-143-3p, hsa-miR-3666, hsa-miR-4726-5p, hsa-miR-4651, hsa-miR-138-2-3p, hsa-miR-4451, hsa-miR-130b-3p, hsa-miR-4665-3p, hsa-miR-374a-5p, hsa-miR-4769-5p, hsa-miR-5003-5p, hsa-miR-4269,
hsa-miR-4311, hsa-miR-5194, hsa-miR-4644, hsa-miR-4274, hsa-miR-6134, hsa-miR-4322, hsa-miR-4711-3p, hsa-miR-766-3p, hsa-miR-6508-5p, hsa-miR-4328, hsa-let-7a-5p, hsa-miR-4690-5p, hsa-miR-4754, hsa-miR-214-5p, hsa-miR-5708, hsa-miR-614, hsa-miR-3689a-5p, hsa-miR-133b, hsa-miR-4673, hsa-miR-6133, hsa-miR-654-5p, hsa-miR-550a-5p, hsa-miR-10b-3p, hsa-miR-4647, hsa-miR-937-5p,
hsa-miR-548c-3p, hsa-miR-563, hsa-miR-3132, hsa-miR-27a-3p, hsa-miR-211-3p, hsa-miR-664b-3p, hsa-miR-3937, hsa-miR-5585-5p, hsa-miR-548x-3p, hsa-miR-3677-3p, hsa-miR-345-3p, hsa-miR-634, hsa-miR-921, hsa-miR-181c-5p, hsa-miR-198, hsa-miR-3185, hsa-miR-4290, hsa-miR-1914-3p, hsa-miR-5696, hsa-miR-4310, hsa-miR-1247-3p, hsa-miR-3938, hsa-miR-4462, hsa-miR-4314, hsa-miR-3689f,
hsa-miR-2392, hsa-miR-16-5p, hsa-miR-4443, hsa-miR-625-3p, hsa-miR-3198, hsa-miR-423-5p, hsa-miR-199a-3p, hsa-miR-483-5p, hsa-miR-4747-5p, hsa-miR-636, hsa-miR-18b-3p, hsa-miR-513a-3p, hsa-miR-575, hsa-miR-1179, hsa-miR-200a-5p, hsa-miR-20b-5p, hsa-miR-6722-3p, hsa-miR-2117, hsa-miR-548az-5p, hsa-miR-3650, hsa-miR-874-3p, hsa-miR-3125, hsa-miR-128-3p, hsa-miR-5100, hsa-miR-4710,
hsa-miR-4657, hsa-miR-30c-1-3p, hsa-miR-223-3p, hsa-miR-652-3p, hsa-miR-3667-5p, hsa-miR-4737, hsa-miR-574-3p, hsa-miR-4788, hsa-miR-1321, hsa-miR-365a-3p, hsa-miR-6129, hsa-miR-1281, hsa-miR-877-5p, hsa-miR-193b-5p, hsa-miR-4633-5p, hsa-miR-30a-5p, hsa-miR-339-3p, hsa-miR-31-5p, hsa-miR-4745-5p, hsa-miR-4327, hsa-miR-32-3p, hsa-miR-422a, hsa-miR-516a-5p, hsa-miR-30d-5p, hsa-miR-4538,
hsa-miR-5572, hsa-miR-3149, hsa-miR-212-3p, hsa-miR-4762-3p, hsa-miR-6512-5p, hsa-miR-3917, hsa-miR-3907, hsa-miR-451a, hsa-miR-3131, hsa-miR-320a-3p, hsa-miR-1202, hsa-miR-6069, hsa-miR-1181, hsa-miR-557, hsa-miR-129-1-3p, hsa-miR-19b-3p, hsa-miR-4660, hsa-miR-140-5p, hsa-miR-617, hsa-miR-548aj-3p, hsa-miR-378a-5p, hsa-miR-4695-5p, hsa-miR-1323, hsa-miR-4768-3p, hsa-miR-378f,
hsa-miR-1233-5p, hsa-miR-4649-3p, hsa-miR-660-5p, hsa-miR-191-3p, hsa-miR-1261, hsa-miR-1182, hsa-miR-3121-3p, hsa-miR-193b-3p, hsa-miR-4674, hsa-miR-371a-5p, hsa-miR-222-3p, hsa-miR-5571-5p, hsa-miR-3655, hsa-miR-2278, hsa-miR-659-3p, hsa-miR-548aq-5p, hsa-miR-181d-5p, hsa-miR-5190, hsa-miR-4785, hsa-miR-5008-5p, hsa-miR-3621, hsa-miR-3911, hsa-miR-4758-5p, hsa-miR-331-3p, hsa-miR-149-5p,
hsa-miR-4326, hsa-miR-4489, hsa-miR-664a-3p, hsa-miR-4646-3p, hsa-miR-665, hsa-miR-24-3p, hsa-miR-590-5p, hsa-miR-3202, hsa-miR-425-3p, hsa-miR-6071, hsa-miR-5196-3p, hsa-miR-188-5p, hsa-miR-630, hsa-miR-652-5p, hsa-miR-424-5p, hsa-miR-492, hsa-miR-505-3p, hsa-miR-3138, hsa-miR-4713-3p, hsa-miR-1276, hsa-miR-4526, hsa-miR-134-5p, hsa-miR-509-3-5p, hsa-miR-4728-5p, hsa-miR-1268b,
hsa-miR-1180-3p, hsa-miR-5584-5p, hsa-miR-30e-3p, hsa-miR-125b-5p, hsa-miR-1273c, hsa-miR-4316, hsa-miR-1225-5p, hsa-miR-4755-3p, hsa-miR-663a, hsa-miR-127-3p, hsa-miR-361-5p, hsa-miR-3135a, hsa-miR-3189-5p, hsa-miR-219a-5p, hsa-miR-622, hsa-miR-4783-3p, hsa-miR-151b, hsa-miR-631, hsa-miR-1228-3p, hsa-miR-27b-3p, hsa-miR-885-5p, hsa-miR-375-3p, hsa-miR-4733-5p, hsa-miR-4506, hsa-miR-3682-3p,
hsa-miR-498-5p, hsa-miR-30e-5p, hsa-miR-3646, hsa-miR-513a-5p, hsa-miR-3651, hsa-miR-3197, hsa-miR-125a-3p, hsa-miR-3678-3p, hsa-miR-4466, hsa-miR-602, hsa-miR-4666b, hsa-miR-3180-5p, hsa-miR-151a-3p, hsa-miR-4667-5p, hsa-miR-1972, hsa-miR-518e-5p, hsa-miR-107, hsa-miR-3605-5p, hsa-miR-4723-3p, hsa-miR-4465, hsa-miR-4446-3p, hsa-miR-4436b-5p, hsa-miR-4717-3p, hsa-miR-363-3p, hsa-miR-769-5p,
hsa-miR-4770, hsa-miR-3184-3p, hsa-miR-4716-5p, hsa-miR-4769-3p, hsa-miR-6132, hsa-miR-195-5p, hsa-miR-6126, hsa-miR-187-5p, hsa-miR-770-5p, hsa-miR-4800-5p, hsa-miR-3180, hsa-miR-490-3p, hsa-miR-377-3p, hsa-miR-124-3p, hsa-miR-1229-5p, hsa-miR-99b-3p, hsa-miR-4738-3p, hsa-miR-4655-5p, hsa-miR-4488, hsa-miR-142-5p, hsa-let-7e-5p, hsa-miR-1539, hsa-miR-4421, hsa-miR-4270, hsa-miR-6716-5p,
hsa-miR-320c, hsa-miR-765, hsa-miR-4749-5p, hsa-miR-500b-5p, hsa-miR-99b-5p, hsa-miR-1291, hsa-miR-3186-3p, hsa-miR-365a-5p, hsa-miR-29a-3p, hsa-miR-4516, hsa-miR-6511b-3p, hsa-miR-199a-5p, hsa-miR-3934-5p, hsa-miR-145-3p, hsa-miR-1973, hsa-miR-4530, hsa-miR-6509-5p, hsa-miR-648, hsa-let-7g-5p, hsa-miR-4653-3p, hsa-miR-615-3p, hsa-miR-144-3p, hsa-miR-3944-5p, hsa-miR-548f-3p, hsa-miR-4730,
hsa-miR-3648, hsa-let-7d-5p, hsa-miR-4323, hsa-miR-1238-3p, hsa-miR-1237-5p, hsa-miR-4257, hsa-miR-574-5p, hsa-miR-4280, hsa-miR-1915-3p, hsa-miR-4510, hsa-miR-195-3p, hsa-miR-5008-3p, hsa-miR-769-3p, hsa-miR-3176, hsa-miR-542-5p, hsa-miR-15a-5p, hsa-miR-29b-3p, hsa-miR-520d-3p, hsa-miR-4707-5p, hsa-miR-4640-3p, hsa-miR-4261, hsa-miR-5188, hsa-miR-4433a-3p, hsa-miR-328-3p, hsa-miR-4654,
hsa-miR-4632-5p, hsa-miR-3162-5p, hsa-miR-3609, hsa-miR-4265, hsa-miR-4447, hsa-miR-892b, hsa-miR-486-5p, hsa-miR-6716-3p, hsa-miR-3156-5p, hsa-miR-6718-5p, hsa-miR-140-3p, hsa-miR-23c, hsa-miR-4659a-3p, hsa-miR-4533, hsa-miR-939-3p, hsa-miR-3692-5p, hsa-miR-3161, hsa-miR-1238-5p, hsa-miR-548ae-3p, hsa-miR-548am-5p, hsa-miR-514b-5p, hsa-miR-19a-3p, hsa-miR-2116-3p, hsa-miR-1247-5p, hsa-miR-4778-5p,
hsa-miR-6724-5p, hsa-miR-4758-3p, hsa-miR-4313, hsa-miR-382-5p, hsa-miR-4665-5p, hsa-miR-1910-5p, hsa-miR-431-5p, hsa-miR-296-5p, hsa-miR-4317, hsa-miR-330-3p, hsa-miR-885-3p, hsa-miR-5195-3p, hsa-miR-6124, hsa-miR-4303, hsa-miR-378e, hsa-miR-1307-5p, hsa-miR-1268a, hsa-miR-3163, hsa-miR-4458, hsa-miR-3926, hsa-miR-517-5p, hsa-miR-6075, hsa-miR-532-5p, hsa-miR-4676-5p, hsa-miR-629-3p,
hsa-miR-4304, hsa-miR-4634, hsa-miR-425-5p, hsa-miR-4286, hsa-miR-4470, hsa-miR-508-5p, hsa-miR-429, hsa-miR-4750-5p, hsa-let-7f-1-3p, hsa-miR-4638-3p, hsa-miR-767-3p, hsa-miR-4539, hsa-miR-3654, hsa-miR-484, hsa-miR-934, hsa-miR-145-5p, hsa-miR-3660, hsa-miR-5580-3p, hsa-miR-4767, hsa-miR-6515-5p, hsa-miR-409-3p, hsa-miR-6131, hsa-miR-1909-5p, hsa-let-7c-5p, hsa-miR-324-5p,
hsa-miR-4688, hsa-miR-4646-5p, hsa-miR-497-5p, hsa-miR-196b-5p, hsa-miR-192-5p, hsa-miR-623, hsa-miR-4505, hsa-miR-1285-5p, hsa-miR-4428, hsa-miR-3173-3p, hsa-miR-6507-3p, hsa-miR-1290, hsa-miR-342-3p, hsa-miR-383-5p, hsa-miR-766-5p, hsa-miR-3200-5p, hsa-miR-193a-5p, hsa-miR-4736, hsa-miR-373-3p, hsa-miR-376c-3p, hsa-miR-1185-1-3p, hsa-miR-126-5p, hsa-miR-4251, hsa-miR-196a-5p, hsa-miR-205-3p,
hsa-miR-4773, hsa-miR-513c-5p, hsa-miR-3610, hsa-miR-4456, hsa-miR-432-5p, hsa-miR-519e-5p, hsa-miR-627-5p, hsa-miR-5090, hsa-miR-3659, hsa-let-7b-3p, hsa-miR-5003-3p, hsa-miR-129-5p, hsa-miR-485-3p, hsa-miR-139-3p, hsa-miR-610, hsa-miR-4444, hsa-miR-10a-5p, hsa-miR-512-3p, hsa-miR-98-5p, hsa-miR-1275, hsa-miR-34b-5p, hsa-miR-33b-3p, hsa-miR-4746-3p, hsa-miR-1285-3p, hsa-miR-340-5p,
hsa-miR-3162-3p, hsa-miR-206, hsa-miR-3617-5p, hsa-miR-6068, hsa-miR-210-3p, hsa-miR-3064-5p, hsa-miR-4306, hsa-miR-3714, hsa-miR-4728-3p, hsa-miR-148b-3p, hsa-miR-34a-5p, hsa-miR-6088, hsa-miR-4793-5p, hsa-miR-887-3p, hsa-miR-335-3p, hsa-miR-3164, hsa-miR-4430, hsa-miR-30c-5p, hsa-miR-632, hsa-miR-4422, hsa-miR-4482-3p, hsa-miR-93-5p, hsa-miR-3178, hsa-miR-550a-3-5p, hsa-miR-4534,
hsa-miR-4731-3p, hsa-miR-100-5p, hsa-miR-3158-3p, hsa-miR-452-5p, hsa-miR-150-5p, hsa-miR-662, hsa-miR-3679-3p, hsa-miR-4784, hsa-miR-28-3p, hsa-miR-4700-3p, hsa-miR-1207-5p, hsa-miR-194-3p, hsa-miR-6076, hsa-miR-215-5p, hsa-miR-30b-3p, hsa-miR-6507-5p, hsa-miR-181c-3p, hsa-miR-760, hsa-miR-520e-3p, hsa-miR-365b-5p, hsa-miR-4291, hsa-miR-493-3p, hsa-miR-138-5p, hsa-miR-10b-5p, hsa-miR-550b-2-5p,
hsa-miR-136-5p, hsa-miR-4513, hsa-miR-3680-3p, hsa-miR-601, hsa-miR-3135b, hsa-miR-378c, hsa-miR-146a-5p, hsa-miR-143-5p, hsa-miR-1470, hsa-miR-3652, hsa-miR-596, hsa-miR-4669, hsa-miR-5684, hsa-miR-20a-5p, hsa-miR-378g, hsa-miR-4748, hsa-miR-1587, hsa-miR-139-5p, hsa-miR-6510-5p, hsa-miR-126-3p, hsa-miR-1295b-3p, hsa-miR-4698, hsa-miR-494-3p, hsa-miR-1295a, hsa-miR-3147,
hsa-miR-2276-3p, hsa-miR-320d, hsa-miR-548q, hsa-miR-4455, hsa-miR-4739, hsa-miR-5093, hsa-miR-23a-5p, hsa-miR-1246, hsa-miR-150-3p, hsa-miR-5587-5p, hsa-miR-5007-5p, hsa-miR-4484, hsa-miR-4481, hsa-miR-758-5p, hsa-miR-338-3p, hsa-miR-4763-3p, hsa-miR-320b, hsa-miR-378i, hsa-miR-4315, hsa-miR-4502, hsa-miR-551b-3p, hsa-miR-1307-3p, hsa-miR-1226-5p, hsa-miR-335-5p, hsa-miR-297,
hsa-miR-3713, hsa-miR-664b-5p, hsa-miR-6511b-5p, hsa-miR-324-3p, hsa-miR-4497, hsa-miR-5700, hsa-miR-424-3p, hsa-miR-1236-5p, hsa-miR-539-5p, hsa-miR-933, hsa-miR-1237-3p, hsa-miR-149-3p, hsa-miR-22-3p, hsa-miR-518c-5p, hsa-miR-376a-3p, hsa-miR-584-5p, hsa-miR-1303, hsa-miR-29b-1-5p, hsa-miR-1304-3p, hsa-miR-4672, hsa-miR-5585-3p, hsa-miR-5739, hsa-miR-5195-5p, hsa-miR-186-3p, hsa-miR-4282,
hsa-miR-3130-3p, hsa-miR-4664-3p, hsa-miR-6717-5p, hsa-miR-1183, hsa-miR-3663-5p, hsa-miR-6511a-5p, hsa-miR-3689a-3p, hsa-miR-483-3p, hsa-miR-125b-1-3p, hsa-miR-645, hsa-miR-5010-3p, hsa-miR-5001-5p, hsa-miR-374b-5p, hsa-miR-92b-3p, hsa-miR-146b-5p, hsa-miR-4642, hsa-miR-4507, hsa-miR-5189-5p, hsa-miR-4271, hsa-miR-4486, hsa-miR-28-5p, hsa-miR-762, hsa-miR-5685, hsa-miR-5698, hsa-miR-30b-5p,
hsa-miR-3154, hsa-miR-29c-3p, hsa-miR-129-2-3p, hsa-miR-26b-5p, hsa-miR-4701-3p, hsa-miR-6085, hsa-miR-3155b, hsa-miR-564, hsa-miR-1236-3p, hsa-miR-6073, hsa-miR-183-3p, hsa-miR-708-5p, hsa-miR-4636, hsa-miR-15b-5p, hsa-miR-92a-3p, hsa-miR-4689, hsa-miR-99a-5p, hsa-miR-135a-3p, hsa-miR-133a-3p, hsa-miR-605-5p, hsa-miR-3190-5p, hsa-miR-939-5p, hsa-miR-3150b-3p, hsa-miR-671-5p, hsa-miR-4515,
hsa-miR-200c-3p, hsa-miR-29c-5p, hsa-miR-5787, hsa-miR-98-3p, hsa-miR-3148, hsa-miR-936, hsa-miR-4253, hsa-miR-4472, hsa-miR-345-5p, hsa-let-7i-5p, hsa-miR-6074, hsa-miR-3960, hsa-miR-122-5p, hsa-miR-6722-5p, hsa-miR-4494, hsa-miR-3150b-5p, hsa-miR-361-3p, hsa-miR-204-3p, hsa-miR-125a-5p, hsa-miR-513b-5p, hsa-miR-4483, hsa-miR-141-3p, hsa-miR-370-3p, hsa-miR-1185-2-3p, hsa-miR-125b-2-3p,
hsa-miR-4668-5p, hsa-miR-1299, hsa-let-7d-3p, hsa-miR-4740-5p, hsa-miR-4531, hsa-miR-551b-5p, hsa-miR-4300, hsa-miR-487b-3p, hsa-miR-378j, hsa-miR-4667-3p, hsa-miR-3181, hsa-miR-2467-3p, hsa-miR-4640-5p, hsa-miR-4687-3p, hsa-miR-3196, hsa-miR-6083, hsa-miR-4449, hsa-miR-3620-5p, hsa-miR-200b-3p, hsa-miR-1267, hsa-miR-4793-3p, hsa-miR-4496, hsa-miR-3679-5p, hsa-miR-4655-3p, hsa-miR-7-5p,
hsa-miR-185-5p, hsa-miR-4508, hsa-miR-4281, hsa-miR-3940-5p, hsa-miR-3689b-3p, hsa-miR-3187-5p, hsa-miR-4296, hsa-miR-4441, hsa-miR-1305, hsa-miR-4787-5p, hsa-miR-197-3p, hsa-miR-1224-5p, hsa-miR-3177-5p, hsa-miR-3141, hsa-miR-130a-3p, hsa-miR-583, hsa-miR-6500-5p, hsa-let-7f-5p, hsa-miR-4727-3p, hsa-miR-3675-3p, hsa-miR-4492, hsa-miR-3934-3p, hsa-miR-3620-3p, hsa-miR-3180-3p, hsa-miR-3194-5p,
hsa-miR-4734, hsa-miR-3127-5p, hsa-miR-502-3p, hsa-miR-4638-5p, hsa-miR-221-3p, hsa-miR-1234-3p, hsa-miR-4433a-5p, hsa-miR-4259, hsa-miR-181a-5p, hsa-miR-1250-5p, hsa-miR-132-3p, hsa-miR-101-3p, hsa-miR-1-3p, hsa-miR-526b-5p, hsa-miR-1306-3p, hsa-miR-3665, hsa-miR-4485-3p, hsa-miR-4648, hsa-miR-5006-5p, hsa-miR-30c-2-3p, hsa-miR-194-5p, hsa-miR-25-3p, hsa-miR-500a-3p, hsa-miR-5581-5p, hsa-miR-4749-3p,
hsa-miR-509-5p, hsa-miR-148a-3p, hsa-miR-381-3p, hsa-miR-6086, hsa-miR-1228-5p, hsa-let-7b-5p, hsa-miR-4476, hsa-miR-3614-5p, hsa-miR-1260a, hsa-miR-197-5p, hsa-miR-520b-3p, hsa-miR-378a-3p, hsa-miR-6500-3p, hsa-miR-4741, hsa-miR-3616-3p, hsa-miR-718, hsa-miR-4440, hsa-miR-23a-3p, hsa-miR-4324, hsa-miR-17-5p, hsa-miR-5088-5p, hsa-miR-1229-3p, hsa-miR-4725-5p, hsa-miR-2861, hsa-miR-152-3p,
hsa-miR-1915-5p, hsa-miR-4721, hsa-miR-4697-3p, hsa-miR-650, hsa-miR-106b-5p, hsa-miR-3945, hsa-miR-3622b-5p, hsa-miR-4786-3p, hsa-miR-3663-3p, hsa-miR-4697-5p, hsa-miR-1288-3p, hsa-miR-4450, hsa-miR-4682, hsa-miR-3177-3p, hsa-miR-4522, hsa-miR-5196-5p, hsa-miR-4299, hsa-miR-21-5p, hsa-miR-4436b-3p, hsa-miR-6125, hsa-miR-3923, hsa-miR-378d, hsa-miR-4714-5p, hsa-miR-142-3p, hsa-miR-670-5p,
hsa-miR-184, hsa-miR-30a-3p, hsa-miR-3976, hsa-miR-6127, hsa-miR-501-5p, hsa-miR-3187-3p, hsa-miR-638, hsa-miR-4499, hsa-miR-1825, hsa-miR-214-3p, hsa-miR-6090, hsa-miR-1260b, hsa-miR-6081, hsa-miR-3174, hsa-miR-548ap-3p, hsa-miR-3137, hsa-miR-181b-5p, hsa-miR-5010-5p, hsa-miR-3195, hsa-miR-302c-5p, hsa-miR-937-3p, hsa-miR-4429, hsa-miR-6515-3p, hsa-miR-572, hsa-miR-6165,
hsa-miR-5192, hsa-miR-1208, hsa-miR-4746-5p, hsa-miR-4294, hsa-miR-186-5p, hsa-miR-151a-5p, hsa-miR-3188, hsa-miR-193a-3p, hsa-miR-224-5p, hsa-miR-3190-3p, hsa-miR-338-5p, hsa-miR-362-3p, hsa-miR-5187-5p, hsa-miR-4716-3p, hsa-miR-4463, hsa-miR-4715-5p, hsa-miR-373-5p, hsa-miR-940, hsa-miR-4514, hsa-miR-320e, hsa-miR-4706, hsa-miR-4478, hsa-miR-3935, hsa-miR-4701-5p, hsa-miR-1469,
hsa-miR-1249-3p, hsa-miR-1227-5p
